Organism: Homo sapiens
Source: DISEASES (Jensen lab), knowledge channel; confidence from 1 to 5

Genes annotated directly (3):
- LGALS7 (galectin 7): confidence 2, AmyCo
- ACTG1 (actin gamma 1): confidence 2, AmyCo
- ACTB (actin beta): confidence 2, AmyCo

Genes annotated directly: confidence 4, AmyCo (5):
- KRT1 (keratin 1)
- KRT14 (keratin 14)
- PRL (prolactin)
- ODAM (odontogenic, ameloblast associated)
- KRT5 (keratin 5)

Genes annotated directly: confidence 5, MedlinePlus (9):
RET SDHB KIF1B TMEM127 SDHA APC VHL SDHD CTNNB1

Term: ICD10:D36
